Organism: Homo sapiens
Source: Rat Genome Database disease ontology annotations
Evidence codes: IAGP association of genotype and phenotype

Genes annotated directly (1):
- CARD10 (caspase recruitment domain family member 10): IAGP from ClinVar; IAGP from OMIM; IAGP from ClinVar PMID:25741868

Disease: immunodeficiency 89
A primary immunodeficiency disease that is characterized by adult onset of recurrent infections, allergies, microcytic anemia, and Crohn disease and that has material basis in homozygous mutation in the CARD10 gene on chromosome 22q13.
Identifier: DOID:0061059
Synonyms: IMD89; immunodeficiency 89 and autoimmunity
Parent terms: is a autosomal recessive disease; is a autoimmune disease; is a primary immunodeficiency disease
